thin vermilion border
Homo sapiens, Harmonizome dataset HPO Gene-Disease Associations

Reduced width of the skin of vermilion border region of upper lip (FMA:312645). (Human Phenotype Ontology, HP_0000233)

Link: http://compbio.charite.de/hpoweb/showterm?id=HP:0000233
Set type: phenotype
Association: gene-phenotype associations by mapping disease genes to disease phenotypes
Measurement: association by data aggregation

Genes (117):
FBN1, OPHN1, GATA4, WDR19, SNRPN, EXT1, SMAD4, ZBTB18, NIPBL, ADAMTSL2, CHL1, NF1, ARX, ATIC, CRKL, WNT5A, CCNQ, AGL, CNTN4, IGF1R, CLP1, KCNE5, BCR, NALCN, EVC,
AMMECR1, GJA5, GNE, PIGV, OCRL, ADNP, LMNA, SRCAP, MID1, CRBN, IRF6, DPM2, ZFPM2, RNF135, METTL23, PGAP3, ZMPSTE24, BMP1, UBE3B, B3GLCT, COL3A1, KIF7, SMARCA2, CITED2, PITX2,
GATA6, PUF60, PAK3, UBE2A, PIGN, ERCC1, FIG4, ROR2, FMR1, MBD5, SETD5, CTCF, ARID1B, ACTB, SMC1A, ACSL4, TRPS1, ZBTB16, ALG1, TBCE, HDAC4, MAN1B1, KMT2A, RAD21, CD96,
HDAC8, NOTCH2, NKX2-5, HMGA2, NBAS, JAG1, ACTG1, SATB2, SC5D, LMBRD1, PQBP1, GATA5, ADSL, KIF11, EVC2, OFD1, AP3B1, SEC23A, CHST14, MPC1, MGAT2, ERCC5, KDM5C, PMM2, NOG,
SHOC2, RUNX2, LEMD3, GDF1, ERCC2, KCNJ2, PYCR1, ATRX, CTNNB1, MED12, NDN, NDP, MAPK1, LIG4, MCPH1, ERCC6, SMC3
